Phenotype: Cutaneous T-cell lymphoma
Species: Homo sapiens
Database: Human Phenotype Ontology gene annotations
Description: A type of T-cell lymphoma that exhibits malignant infiltration of the skin.
Identifier: HP:0012192
Parent terms: is a T-cell lymphoma

Genes with this phenotype in their diseases (3):
- CTLA4 (cytotoxic T-lymphocyte associated protein 4): Sézary syndrome (ORPHA:3162, very frequent); Classic mycosis fungoides (ORPHA:2584, frequent)
- TNFRSF1B (TNF receptor superfamily member 1B): Sézary syndrome (ORPHA:3162, very frequent); Classic mycosis fungoides (ORPHA:2584, frequent)
- CD28 (CD28 molecule): Sézary syndrome (ORPHA:3162, very frequent); Classic mycosis fungoides (ORPHA:2584, frequent)
